Set: EGFR downregulation
Species: Homo sapiens
Database: Harmonizome dataset Reactome Pathways 2024
Link: https://reactome.org/PathwayBrowser/#/R-HSA-182971
Set type: pathway
Association: protein-pathway associations from curated pathways
Measurement: association by literature curation

Genes (31):
EPGN, PTPN12, GRB2, EGF, SH3GL2, AREG, ARHGEF7, SH3KBP1, EPN1, EGFR, EPS15L1, SPRY1, EPS15, SH3GL3, HGS, SH3GL1, TGFA, SPRY2, CBL, HBEGF, UBA52, STAM, STAM2, CDC42, PTPN3,
EREG, UBB, BTC, RPS27A, UBC, PTPRK
